catecholaminergic polymorphic ventricular tachycardia 3
Rattus norvegicus, Rat Genome Database disease ontology annotations

A catecholaminergic polymorphic ventricular tachycardia that is characterized by early onset mortality and has material basis in variation in the chromosomal region 7p22-p14.

Identifier: DOID:0060677
Synonyms: CPVT3; CVPT3; TECRL-RELATED CONDITION; TECRL-RELATED DISORDERS
Parent terms: is a catecholaminergic polymorphic ventricular tachycardia
Evidence codes: ISO sequence orthology

Genes annotated directly (1):
- Tecrl (trans-2,3-enoyl-CoA reductase-like): ISO from OMIM; ISO from ClinVar PMID:17666061
